Gene set: RFX6 human tf ARCHS4 coexpression
Species: Homo sapiens
Database: Enrichr library ARCHS4 TFs Coexp
Set type: genes whose expression correlates most with the named gene across public RNA-seq samples
Resource: http://amp.pharm.mssm.edu/archs4

Genes (299):
TTR, ZDHHC2, TMED4, VWA5A, VPS41, FAP, SPCS1, SMIM22, CPNE8, LGMNP1, SLC38A4, RAI2, CD46, DENND4A, KCNK3, RRAGD, LRP11, KRT222, NAA20, CEP15, SCGN, ZNF331, DEPP1, STRN3, STPG2,
ENPP5, RIN2, RP11-460G11.2, MRLN, FXYD6-FXYD2, CNTN4, ABCA5, ANXA7, RP11-359M6.2, DYNLT3, USP41P, KLHL42, RAP1GAP2, NKX2-2, CYSTM1, PAM, GNAS, OTOGL, DNAJC3, TMOD1, F10, GPR119, PAPSS2, GC, GLS,
LCLAT1, ARHGAP1, PDZK1, SCGB2A1, RP11-115M14.1, HEPACAM2, ZNF662, RAB26, MAN1A1, ATRAID, CTBS, SRPRB, HADHAP1, RP11-385J1.3, EGFEM1P, ADGRG2, KCNA5, PCBD1, ERO1B, REEP3, FAM167A, CBR4, C2CD4A, TPD52, HMGCLL1,
ABCC8, GRIA3, PRXL2C, KCNMB2, NALCN, MYO3A, MAFB, CFC1B, CALCOCO2, KCNK17, HADH, FYB2, PCSK1, RP11-33B1.1, PTPRN2, SLC35G2, NR0B1, EDARADD, PLA1A, HS6ST3, SCG2, ACAA2, TTC39A, VWA5B2, CSNK1A1,
RAB3IP, BEX1, NT5DC3, CHGA, PDK4, ENPP2, SIM1, RGPD5, TUSC3, PRELID3B, RP11-430C7.2, G6PC2, GCK, MOB1B, C2CD4B, RCOR3, SHISAL2B, PER2, FAM76A, SLC41A2, SLC25A34, ERLN, CADPS, KLF4P1, ZNF675,
SLC7A2, PAX6, PAK3, AP000925.2, CPE, SLC30A8, SH3GL2, INS, AMER3, SEC22B, AC006355.3, KCNK16, CBX6, RCAN3, ICA1, CAMK2D, CNNM1, CACNB2, GCG, CFC1, SSTR2, ZKSCAN1, DZIP3, TOM1L1, PCSK2,
SEC11C, ZNF483, PAPPA2, RP11-278L15.6, SLC7A8, EGLN1P1, PNPO, EDN3, CYP4F24P, PARM1, LOXL4, EIF1AD, WNT4, CD99, PDXDC2P, RWDD2B, FAM135B, TMEM59, TSPAN2, TMEM176A, CRYBA2, SPINT2, CDC42BPA, RIMS2, MBOAT4,
PFKFB2, MIA2, TMBIM4, SYNGR4, TM4SF4, TTC8, ASXL3, QDPR, PTPRN, PALS2, TENT5A, SLC25A53, EGR4, TVP23B, RNF128, RP11-16E23.4, ELL2, CIROZ, PLCXD3, CHGB, HOOK1, ETFDH, PYROXD2, CYP4V2, CHST9,
CDS2, LONP2, CLU, NOL4, GCH1, SSR1, RP11-5A11.1, AC080125.1, VLDLR, OCLN, XRRA1, QPCT, SLC39A9, TSPYL1, SGCZ, SLC36A4, PCSK1N, MARVELD2, ZDHHC15, USH1C, GSTO2, ARX, PTEN, A1CF, SUOX,
WFS1, SCAPER, RIMBP2, BTBD18, GAD2, DNAJC16, EML5, AL513412.1, RHBDD2, RNASEK, TMEM236, FXYD2, ELAPOR1, CTD-2522E6.4, TCF24, SLC7A14, ZNF717, ISL1, AIG1, FAM174B, RGS9, GIPR, BTG2, NDUFB10P2, SAR1B,
FSTL5, AKAIN1, CPNE3, CEP126, PIGP, EGR1, MTMR7, PHKG1, RAB3B, HMGB3P7, KIF12, SCG3, FAR2P1, DNAJC12, HMGCS2, RPH3AL, PHTF2, RGS4, RP11-407N17.3, ATP6AP2, SLC35F4, SSR4, NEUROD1, HSD17B14, TMEM176B,
ALDH1A1, FAM3B, CASR, FFAR1, ARFGEF3, NFE2L3P1, FAR2P2, PLCE1, HSD17B12, KCNH6, GPX3, LYSMD1, FNDC3A, PEMT, ACVR1C, UCN3, SEC31A, TMED6, LMBRD1, SSTR3, UBR3, MCOLN3, CNTN1, AQR
